# cyclin binding

Organism: Bos taurus
Source: Gene Ontology annotations
Aspect: molecular function
Evidence codes: IBA biological aspect of ancestor; IEA electronic annotation

Binding to cyclins, proteins whose levels in a cell varies markedly during the cell cycle, rising steadily until mitosis, then falling abruptly to zero. As cyclins reach a threshold level, they are thought to drive cells into G2 phase and thus to mitosis.

Genes annotated directly (2):
- CDK15 (cyclin dependent kinase 15): enables, IBA
- UBE3D (ubiquitin protein ligase E3D): enables, IBA

Genes annotated directly: enables, IEA (13):
- CDK12 (cyclin dependent kinase 12)
- CDK5RAP3 (CDK5 regulatory subunit associated protein 3)
- CDKN1A (cyclin dependent kinase inhibitor 1A)
- CDKN1B (cyclin dependent kinase inhibitor 1B)
- CRABP2 (cellular retinoic acid binding protein 2)
- CUL3 (cullin 3)
- FBXW7 (F-box and WD repeat domain containing 7)
- GPS2 (G protein pathway suppressor 2)
- HDAC3 (histone deacetylase 3)
- POLN (DNA polymerase nu)
- PTCH1 (patched 1)
- RBM4 (RNA binding motif protein 4)
- XRCC6 (X-ray repair cross complementing 6)

Identifier: GO:0030332
Parent terms: is a protein binding
